GO term: mitochondria-nucleus signaling pathway
Species: Dictyostelium discoideum
Database: Gene Ontology annotations
Description: The series of molecular signals that forms a pathway of communication from the mitochondria to the nucleus and initiates cellular changes in response to changes in mitochondrial function.
Identifier: GO:0031930
Synonyms: mitochondria-nucleus signal transduction; mitochondrial signaling pathway; mitochondrial signalling pathway; retrograde response
Parent terms: is a intracellular signal transduction
Aspect: biological process
Evidence codes: IMP mutant phenotype

Genes annotated directly (1):
- mppB (mitochondrial processing peptidase beta subunit): acts upstream of or within, IMP PMID:18603769
